# RTL10

Organism: Homo sapiens
Source: miEAA, miRTarBase mature

microRNAs (40):
- hsa-miR-1224-3p
- hsa-miR-1252-3p
- hsa-miR-125a-3p
- hsa-miR-1291
- hsa-miR-193b-3p
- hsa-miR-203b-3p
- hsa-miR-212-5p
- hsa-miR-26b-5p
- hsa-miR-296-5p
- hsa-miR-3127-5p
- hsa-miR-3151-3p
- hsa-miR-323b-3p
- hsa-miR-3646
- hsa-miR-378a-5p
- hsa-miR-3934-5p
- hsa-miR-4635
- hsa-miR-4680-5p
- hsa-miR-4757-5p
- hsa-miR-506-5p
- hsa-miR-541-3p
- hsa-miR-640
- hsa-miR-654-5p
- hsa-miR-6724-5p
- hsa-miR-6744-3p
- hsa-miR-6756-5p
- hsa-miR-6766-5p
- hsa-miR-6773-5p
- hsa-miR-6775-3p
- hsa-miR-6778-3p
- hsa-miR-6790-3p
- hsa-miR-6804-5p
- hsa-miR-6813-3p
- hsa-miR-6821-3p
- hsa-miR-6823-5p
- hsa-miR-6878-3p
- hsa-miR-7158-3p
- hsa-miR-759
- hsa-miR-764
- hsa-miR-7976
- hsa-miR-92a-3p
